BNIP3
Homo sapiens, Harmonizome dataset Pathway Commons Protein-Protein Interactions

BCL2/adenovirus E1B 19kDa interacting protein 3. This gene is encodes a mitochondrial protein that contains a BH3 domain and acts as a pro-apoptotic factor. The encoded protein interacts with anti-apoptotic proteins, including the E1B 19 kDa protein and Bcl2. This gene is silenced in tumors by DNA methylation. [provided by RefSeq, Dec 2014] (NCBI Entrez Gene Database, 664)

Link: http://www.ncbi.nlm.nih.gov/gene/664
Set type: interacting protein
Association: protein-protein associations from low-throughput or high-throughput protein-protein interaction data
Measurement: association by data aggregation

Genes (16):
- BCL2 (BCL2 apoptosis regulator)
- BCL2L1 (BCL2 like 1)
- BNIP3L (BCL2 interacting protein 3 like)
- CD47 (CD47 molecule)
- CLN8 (CLN8 transmembrane ER and ERGIC protein)
- CREB3 (cAMP responsive element binding protein 3)
- HDAC1 (histone deacetylase 1)
- HIVEP1 (HIVEP zinc finger 1)
- MAP1LC3B (microtubule associated protein 1 light chain 3 beta)
- NCBP1 (nuclear cap binding protein subunit 1)
- NRF1 (nuclear respiratory factor 1)
- OPA1 (OPA1 mitochondrial dynamin like GTPase)
- RHEB (Ras homolog, mTORC1 binding)
- TGM2 (transglutaminase 2)
- TMEM11 (transmembrane protein 11)
- UBC (ubiquitin C)
